# ribonucleoside binding

Organism: Aspergillus nidulans FGSC A4
Source: Gene Ontology annotations
Aspect: molecular function
Evidence codes: IEA electronic annotation

Binding to a ribonucleoside, a compound consisting of a purine or pyrimidine nitrogenous base linked to ribose.

Genes annotated directly (3):
- ANIA_00321 (DNA-directed RNA polymerase III core subunit RET1): enables, IEA
- ANIA_03933 (DNA-directed RNA polymerase I core subunit RPA135): enables, IEA
- ANIA_09120 (DNA-directed RNA polymerase II core subunit RPB2): enables, IEA

Identifier: GO:0032549
Parent terms: is a nucleoside binding
